ABpraapppa
Caenorhabditis elegans, Alliance of Genome Resources curated wild-type expression

Embryonic cell of lineage ABpraapppa fuses into embryonic large hypodermal syncytium hyp7.

Identifier: WBbt:0006244
Parent terms: is a embryonic cell; is a hyp7 precursor cell

Genes expressed here (3):
- egl-18 (Putative transcription factor egl-18): (Nematoda Life Stage, in situ reporter) PMID:11532911
- elt-6 (Transcription factor elt-6): (Nematoda Life Stage, in situ reporter) PMID:11532911
- ten-1 (EGF-like domain-containing protein;Teneurin-1;Tox-GHH domain-containing protein): (Nematoda Life Stage, in situ reporter) PMID:15936327
